Organism: Homo sapiens
Source: Enrichr library PFOCR Pathways 2023
Set type: genes read from a pathway figure of a published paper
Resource: https://pfocr.wikipathways.org/

Genes (23):
GARS1, ASPM, CABYR, MCAT, PASK, PPIA, DSE, RELA, TRIM3, HAL, MRPS27, GEM, AR, ADM, ASNS, CLU, HTRA2, CNTRL, POR, MITF, GLA, ADAR, COCH

Set: PMC6794807 F5
Study: PMC6794807
